Organism: Xenopus tropicalis
Source: Gene Ontology annotations
Aspect: molecular function
Evidence codes: IBA biological aspect of ancestor

Genes annotated directly (1):
- aprt: enables, IBA

GO term: adenine binding
Binding to adenine, a purine base.
Identifier: GO:0002055
Synonyms: 6-aminopurine binding
Parent terms: is a purine nucleobase binding
